# PD234847

Organism: Homo sapiens
Source: Probes & Drugs

Targets (12):
- FTL (ferritin light chain): biochemical pActivity 4.8
- HTT (huntingtin): biochemical pActivity 5.35
- RORC (RAR related orphan receptor C): biochemical pActivity 5.65
- MEN1 (menin 1): biochemical pActivity 4.5
- HPGD (15-hydroxyprostaglandin dehydrogenase): biochemical pActivity 4.85
- AMPC: biochemical pActivity 4.4
- REP: covalent
- FFP: biochemical pActivity 4.35
- KMT2A (lysine methyltransferase 2A): biochemical pActivity 4.5
- NPSR1 (neuropeptide S receptor 1): biochemical pActivity 5.1
- ALDH1A1 (aldehyde dehydrogenase 1 family member A1): biochemical pActivity 4.6
- MAPT (microtubule associated protein tau): biochemical pActivity 4.97
